GO term: positive regulation of intestinal epithelial cell development
Species: Canis lupus familiaris
Database: Gene Ontology annotations
Description: Any process that activates or increases the frequency, rate or extent of intestinal epithelial cell development.
Identifier: GO:1905300
Synonyms: up regulation of intestinal epithelial cell development; up-regulation of intestinal epithelial cell development; upregulation of intestinal epithelial cell development
Parent terms: is a positive regulation of cell development; is a positive regulation of multicellular organismal process; is a regulation of intestinal epithelial cell development
Regulates: positively regulates intestinal epithelial cell development
Aspect: biological process
Evidence codes: IEA electronic annotation

Genes annotated directly (1):
- TLR9 (toll like receptor 9): involved in, IEA
